Relations of Homo sapiens FAM13B in MSigDB transcription factor motif sets, through Pathway Commons

FAM13B has its expression controlled by ARNT; GABPA; GABPB2; HOXA4; MAF; MSX1; MYB; MYC; NF1; NHLH1; NRF1; PAX4; PAX5; SP1; SREBF1.